GO term: TORC2 complex
Species: Dictyostelium discoideum
Database: Gene Ontology annotations
Description: A protein complex that contains at least TOR (target of rapamycin) and Rictor (rapamycin-insensitive companion of TOR), or orthologs of, in complex with other signaling components. Mediates the phosphorylation and activation of PKB (also called AKT). In Saccharomyces, the complex contains Avo1p, Avo2p, Tsc11p, Lst8p, Bit61p, Slm1p, Slm2p, and Tor2p.
Identifier: GO:0031932
Synonyms: rapamycin and nutrient-insensitive TOR complex; TOR complex 2; TORC 2 complex; TORC2
Parent terms: is a TOR complex
Aspect: cellular component
Evidence codes: IBA biological aspect of ancestor; IDA direct assay; IEA electronic annotation; IPI physical interaction

Genes annotated directly (5):
- lst8 (WD40 repeat-containing protein): part of, IDA PMID:16079174; IEA; IBA
- piaA (cytosolic regulator of adenylate cyclase): part of, IDA PMID:16079174; IEA; IBA
- racE (Rho GTPase): part of, IDA (existence overlaps response to cAMP) PMID:31263268
- rasC (Ras GTPase): part of, IDA (existence overlaps response to cAMP) PMID:31263268
- tor (FRAP subfamily protein kinase): part of, IPI with lst8 PMID:16079174; IEA
